GO term: negative regulation of smooth muscle cell-matrix adhesion
Species: Rattus norvegicus
Database: Gene Ontology annotations
Description: Any process that stops, prevents, or reduces the frequency, rate or extent of smooth muscle cell-matrix adhesion.
Identifier: GO:2000098
Parent terms: is a negative regulation of cell-matrix adhesion; is a regulation of smooth muscle cell-matrix adhesion
Regulates: negatively regulates smooth muscle cell-matrix adhesion
Aspect: biological process
Evidence codes: ISO sequence orthology; ISS sequence or structural similarity

Genes annotated directly (2):
- Apod (apolipoprotein D): involved in, ISS; ISO
- Serpine1 (serpin family E member 1): involved in, ISO
